nucleotide-binding oligomerization domain containing 1 signaling pathway (GO:0070427)
Rattus norvegicus, miEAA, GO Annotations indirect mature

microRNAs (3):
rno-miR-199a-5p, rno-miR-27a-3p, rno-miR-181c-5p
